Disease: trichothiodystrophy
Species: Mus musculus
Database: Alliance of Genome Resources disease annotations
Description: A syndrome characterized by sparse, brittle, sulfur-deficient hair that is easily broken and in more severe cases delayed development, significant intellectual disability, and recurrent infections.
Identifier: DOID:0111866
Synonyms: ichthyosiform erythroderma with hair abnormality and mental and growth retardation; PIBIDS Syndrome; Pollitt syndrome; Trichothiodystrophies; trichothiodystrophy syndrome; trichothiodystrophy syndromes
Parent terms: is a syndrome; is a Skin Abnormalities; is a Genetic Skin Diseases; is a Multiple Abnormalities
Child terms with annotated genes: HELIX syndrome (1); nonphotosensitive trichothiodystrophy (10); photosensitive trichothiodystrophy (3)
Evidence codes: IEA electronic annotation

Associated genes (2):
- Ercc3 (excision repair cross-complementing rodent repair deficiency, complementation group 3): implicated via orthology, IEA based on ERCC3 (Hsa)
- Gtf2h5 (general transcription factor IIH, polypeptide 5): implicated via orthology, IEA based on gtf-2H5 (Cel)

Further genes annotated to more specific terms (12):
Aars1 Cldn10 Ercc2 Gtf2e2 Mars1 Mplkip Mplkipl1 Rnf113a1 Rnf113a2 Tars1 Tars2 Tars3
